GO term: gamma-glutamyl carboxylase activity
Species: Xenopus laevis
Database: Gene Ontology annotations
Description: Catalysis of the reaction: peptidyl-glutamate + reduced vitamin K + CO2 + O2 = peptidyl-gamma-carboxyglutamate + vitamin K epoxide.
Identifier: GO:0008488
Parent terms: is a carboxy-lyase activity
Aspect: molecular function
Evidence codes: IEA electronic annotation

Genes annotated directly (1):
- ggcx.L (gamma-glutamyl carboxylase L homeolog): enables, IEA
